# ZNF384_K562_hg19_1

Organism: Homo sapiens
Source: Harmonizome dataset ENCODE Transcription Factor Binding Site Profiles
Set type: transcription factor binding site profile
Association: gene-transcription factor binding site profile associations by binding of transcription factor near transcription start site of gene in cell line
Measurement: transcription factor DNA-binding by ChIP-seq

Genes (2162):
A2ML1, A4GALT, AAAS, AACS, AAGAB, AAK1, AAMDC, AAMP, AAR2, AARS1, AARS2, AARSD1, AASDH, AASDHPPT, AATF, ABCA1, ABCA11P, ABCA13, ABCA15P, ABCA17P, ABCA2, ABCA3, ABCA5, ABCA7, ABCB10,
ABCB6, ABCB8, ABCB9, ABCC1, ABCC10, ABCC2, ABCC4, ABCC5, ABCD1, ABCD2, ABCD3, ABCD4, ABCE1, ABCF2, ABCF3, ABCG5, ABCG8, ABHD11, ABHD12, ABHD13, ABHD14A, ABHD14A-ACY1, ABHD14B, ABHD17A, ABHD17B,
ABHD18, ABHD2, ABHD3, ABHD4, ABHD5, ABHD6, ABHD8, ABI1, ABI2, ABI3BP, ABLIM3, ABO, ABR, ABT1, ABTB3, ACAA1, ACAA2, ACACA, ACAD10, ACAD11, ACAD9, ACADM, ACADS, ACADSB, ACAP2,
ACAP3, ACAT1, ACAT2, ACBD3, ACBD4, ACBD5, ACBD6, ACBD7, ACCS, ACD, ACER3, ACIN1, ACLY, ACOT13, ACOT7, ACOT8, ACOT9, ACOX1, ACOX3, ACP1, ACP2, ACP5, ACP6, ACSF2, ACSF3,
ACSL1, ACSL3, ACSL4, ACSL5, ACSM1, ACSM3, ACSM4, ACSS2, ACTB, ACTC1, ACTL10, ACTL6A, ACTL6B, ACTL8, ACTMAP, ACTN1, ACTN3, ACTR10, ACTR1A, ACTR1B, ACTR2, ACTR3, ACTR3B, ACTR3C, ACTR5,
ACTR6, ACVR1, ACVR1B, ACVR2A, ACVR2B, ACVRL1, ACY1, ACYP2, ADAM10, ADAM15, ADAM17, ADAM19, ADAM20, ADAM33, ADAM3A, ADAM9, ADAMTS10, ADAMTS14, ADAMTS15, ADAMTS16, ADAMTS17, ADAMTS3, ADAMTS4, ADAMTS6, ADAMTSL4,
ADAMTSL5, ADAR, ADARB1, ADAT1, ADAT2, ADAT3, ADCK1, ADCK5, ADCY4, ADD1, ADGRB3, ADGRD1, ADGRE3, ADGRE5, ADGRF3, ADGRG3, ADGRL1, ADGRV1, ADH5, ADI1, ADIPOR1, ADIPOR2, ADIRF, ADK, ADNP,
ADNP2, ADO, ADORA2B, ADPGK, ADPRH, ADPRM, ADPRS, ADRA2B, ADRB3, ADRM1, ADSL, ADSS2, ADTRP, AEBP2, AEN, AFF1, AFF4, AFG3L2, AFMID, AFTPH, AGA, AGAP3, AGBL3, AGBL5, AGER,
AGFG1, AGFG2, AGGF1, AGK, AGL, AGO1, AGO2, AGO3, AGPAT1, AGPAT2, AGPAT3, AGPAT4, AGPAT5, AGPS, AGRN, AGTRAP, AHCTF1, AHCY, AHCYL1, AHCYL2, AHI1, AHNAK2, AHSA1, AHSA2P, AHSP,
AIDA, AIF1L, AIFM1, AIG1, AIM2, AIMP1, AIMP2, AIP, AIPL1, AIRIM, AJM1, AJUBA, AK2, AK3, AK4, AK7, AK8, AK9, AKAP1, AKAP10, AKAP11, AKAP12, AKAP13, AKAP14, AKAP17A,
AKAP6, AKAP7, AKAP8, AKAP8L, AKAP9, AKIP1, AKIRIN1, AKIRIN2, AKNA, AKR1A1, AKR1E2, AKR7A2, AKR7A2P1, AKT1S1, AKT2, AKTIP, ALAD, ALAS1, ALDH16A1, ALDH18A1, ALDH1A1, ALDH1A2, ALDH1B1, ALDH1L2, ALDH2,
ALDH3B1, ALDH4A1, ALDH5A1, ALDH6A1, ALDH7A1, ALDH9A1, ALDOA, ALG10, ALG10B, ALG11, ALG12, ALG13, ALG14, ALG2, ALG3, ALG5, ALG6, ALG8, ALG9, ALKBH1, ALKBH2, ALKBH3, ALKBH4, ALKBH5, ALKBH7,
ALKBH8, ALMS1, ALOX12, ALOX5, ALOXE3, ALPG, ALPK1, ALPL, ALS2, ALX4, ALYREF, AMACR, AMBRA1, AMD1, AMDHD2, AMFR, AMIGO2, AMMECR1L, AMN1, AMOTL1, AMPD2, AMZ1, AMZ2, AMZ2P1, ANAPC1,
ANAPC10, ANAPC11, ANAPC13, ANAPC15, ANAPC16, ANAPC2, ANAPC4, ANAPC5, ANAPC7, ANG, ANGEL1, ANGEL2, ANGPTL6, ANK1, ANKEF1, ANKFY1, ANKH, ANKHD1, ANKHD1-EIF4EBP3, ANKIB1, ANKLE1, ANKMY2, ANKRA2, ANKRD1, ANKRD10,
ANKRD11, ANKRD12, ANKRD13A, ANKRD13B, ANKRD13C, ANKRD13D, ANKRD17, ANKRD18DP, ANKRD2, ANKRD24, ANKRD26, ANKRD27, ANKRD28, ANKRD30BL, ANKRD31, ANKRD33B, ANKRD34A, ANKRD35, ANKRD36B, ANKRD37, ANKRD39, ANKRD40, ANKRD42, ANKRD45, ANKRD46,
ANKRD49, ANKRD50, ANKRD54, ANKRD6, ANKRD63, ANKS1A, ANKS3, ANLN, ANO10, ANO6, ANO8, ANP32A, ANP32B, ANP32E, ANPEP, ANTXR2, ANXA11, ANXA2, ANXA2P2, ANXA2R, ANXA4, ANXA5, ANXA7, ANXA9, AOPEP,
AP1AR, AP1B1, AP1G1, AP1G2, AP1M1, AP1S1, AP1S2, AP2A1, AP2A2, AP2B1, AP2M1, AP2S1, AP3B1, AP3D1, AP3M1, AP3M2, AP3S1, AP3S2, AP4B1, AP4E1, AP4M1, AP4S1, AP5M1, AP5S1, AP5Z1,
APAF1, APBA1, APBA3, APBB3, APEH, APEX2, APH1A, APH1B, API5, APIP, APLF, APLNR, APLP1, APLP2, APMAP, APOA4, APOA5, APOBEC3B, APOBEC3C, APOBEC3D, APOC1, APOC4, APOC4-APOC2, APOE, APOL2,
APOL6, APOLD1, APOM, APOO, APPBP2, APPL1, APPL2, APRT, APTX, AQP10, AQP6, AQP8, AQR, ARAF, ARAP1, ARCN1, AREL1, ARF1, ARF4, ARF5, ARF6, ARFGAP1, ARFGAP2, ARFGAP3, ARFGEF1,
ARFGEF2, ARFIP1, ARFIP2, ARFRP1, ARG2, ARGLU1, ARHGAP1, ARHGAP11A, ARHGAP11B, ARHGAP12, ARHGAP17, ARHGAP18, ARHGAP19, ARHGAP19-SLIT1, ARHGAP21, ARHGAP22, ARHGAP23, ARHGAP24, ARHGAP27, ARHGAP39, ARHGAP4, ARHGAP5, ARHGAP5-AS1, ARHGDIA, ARHGDIB,
ARHGEF1, ARHGEF10, ARHGEF11, ARHGEF12, ARHGEF16, ARHGEF17, ARHGEF2, ARHGEF25, ARHGEF26, ARHGEF26-AS1, ARHGEF39, ARHGEF6, ARID1A, ARID1B, ARID2, ARID3A, ARID3B, ARID4A, ARID4B, ARID5A, ARID5B, ARIH1, ARIH2, ARIH2OS, ARK2N,
ARL1, ARL13B, ARL14EP, ARL15, ARL16, ARL2, ARL2-SNX15, ARL2BP, ARL3, ARL4A, ARL5A, ARL5B, ARL6, ARL6IP1, ARL6IP4, ARL6IP5, ARL6IP6, ARL8A, ARL8B, ARMC1, ARMC10, ARMC5, ARMC6, ARMC7, ARMC8,
ARMCX3, ARMCX5, ARMCX5-GPRASP2, ARMCX6, ARMH1, ARMH3, ARNT, ARPC1A, ARPC1B, ARPC2, ARPC3, ARPC4, ARPC4-TTLL3, ARPC5, ARPC5L, ARPP19, ARRB1, ARRB2, ARRDC1-AS1, ARRDC2, ARRDC3, ARRDC4, ARSB, ARSK, ART5,
ARTN, ARV1, ARVCF, ASAH1, ASAH2B, ASAP1-IT1, ASAP2, ASB1, ASB12, ASB13, ASB15, ASB16-AS1, ASB3, ASB6, ASB7, ASB8, ASB9, ASCC1, ASCC2, ASCC3, ASF1A, ASF1B, ASGR1, ASH1L, ASH2L,
ASIC1, ASIC4, ASL, ASNS, ASNSD1, ASPH, ASPM, ASPSCR1, ASRGL1, ASXL1, ASXL2, ASZ1, ATAD1, ATAD2, ATAD2B, ATAD3A, ATAD3B, ATAD3C, ATAD5, ATCAY, ATE1, ATF1, ATF2, ATF3, ATF4,
ATF5, ATF6, ATF6B, ATF7, ATF7IP, ATF7IP2, ATG10, ATG101, ATG12, ATG13, ATG14, ATG16L1, ATG16L2, ATG2A, ATG3, ATG4A, ATG4B, ATG4C, ATG4D, ATG5, ATG7, ATIC, ATL1, ATL2, ATL3,
ATM, ATMIN, ATOX1, ATP10D, ATP11A, ATP11B, ATP13A1, ATP13A2, ATP13A3, ATP1A1, ATP1A1-AS1, ATP1B1, ATP1B3, ATP2A2, ATP2A3, ATP2B4, ATP2C1, ATP5F1A, ATP5F1B, ATP5F1C, ATP5F1D, ATP5F1E, ATP5IF1, ATP5MC1, ATP5MC2,
ATP5MC3, ATP5ME, ATP5MF, ATP5MF-PTCD1, ATP5MGL, ATP5MJ, ATP5PB, ATP5PD, ATP5PF, ATP5PO, ATP6AP1, ATP6V0A1, ATP6V0A2, ATP6V0A4, ATP6V0B, ATP6V0C, ATP6V0CP3, ATP6V0D1, ATP6V0E1, ATP6V0E2, ATP6V1A, ATP6V1B2, ATP6V1C1, ATP6V1D, ATP6V1E1,
ATP6V1F, ATP6V1G2, ATP6V1H, ATP7A, ATP7B, ATP8A1, ATP8B2, ATP8B3, ATP8B4, ATP9B, ATPAF2, ATR, ATRAID, ATRIP, ATRN, ATRX, ATXN1, ATXN10, ATXN1L, ATXN2, ATXN2L, ATXN3, ATXN7L1, ATXN7L2, ATXN7L3,
ATXN7L3B, AUH, AUNIP, AUP1, AURKA, AURKAIP1, AURKB, AVEN, AVIL, AVL9, AVPI1, AVPR1B, AVPR2, AXDND1, AXIN1, AXIN2, AXL, AZGP1, AZI2, AZIN1, AZIN2, B2M, B3GALNT2, B3GALT4, B3GALT6,
B3GAT2, B3GAT3, B3GLCT, B3GNT1, B3GNT2, B3GNT8, B4GALNT1, B4GALNT3, B4GALT3, B4GALT4, B4GALT5, B4GALT7, B9D1, B9D2, BABAM1, BABAM2, BACC1, BACE1, BACH1, BACH2, BAD, BAG2, BAG3, BAG4, BAG5,
BAGE, BAGE2, BAGE3, BAGE4, BAGE5, BAHCC1, BAHD1, BAIAP2L1, BAIAP3, BAK1, BAMBI, BANF1, BANP, BAP1, BARD1, BARHL1, BARHL2, BASP1, BATF2, BATF3, BAX, BAZ1A, BAZ1B, BAZ2A, BAZ2B,
BBC3, BBIP1, BBLN, BBOF1, BBS1, BBS10, BBS12, BBS4, BBS5, BBS7, BBS9, BBX, BCAM, BCAP29, BCAP31, BCAR1, BCAR4, BCAS1, BCAS2, BCAS4, BCAT1, BCAT2, BCKDHA, BCKDHB, BCKDK,
BCL10, BCL11A, BCL11B, BCL2L1, BCL2L11, BCL2L12, BCL2L13, BCL2L2, BCL2L2-PABPN1, BCL6, BCL7B, BCL9, BCL9L, BCLAF1, BCO1, BCO2, BCOR, BCR, BCRP2, BCS1L, BDP1, BECN1, BEND3, BEND6, BEST1,
BEST4, BET1, BET1L, BFAR, BFSP1, BHLHE40, BICD1, BICD2, BICDL3P, BIN2, BIN3, BIRC2, BIRC3, BIRC5, BIRC6, BIVM, BKGD, BLCAP, BLM, BLMH, BLOC1S1, BLOC1S1-RDH5, BLOC1S2, BLOC1S3, BLOC1S4,
BLOC1S5, BLOC1S5-TXNDC5, BLOC1S6, BLVRA, BLVRB, BLZF1, BMF, BMI1, BMP1, BMP2K, BMP8B, BMPR1A, BMPR2, BMS1, BMS1P4, BNIP1, BNIP2, BNIP3, BNIP3L, BOD1, BOD1L1, BOK, BOK-AS1, BOLA3, BOLA3-DT,
BOP1, BORA, BORCS6, BORCS7, BORCS7-ASMT, BPGM, BPHL, BPNT1, BPTF, BRAF, BRAP, BRAT1, BRCA1, BRCA2, BRD3, BRD4, BRD7, BRD8, BRD9, BRF2, BRI3BP, BRICD5, BRIP1, BRIX1, BRK1,
BRME1, BRMS1, BRMS1L, BROX, BRPF1, BRPF3, BRWD1, BRWD1-AS1, BRWD3, BSDC1, BSG, BST2, BTAF1, BTBD1, BTBD10, BTBD17, BTBD19, BTBD2, BTBD8, BTBD9, BTD, BTF3, BTF3L4, BTG1, BTG2,
BTG3, BTK, BTN1A1, BTN2A1, BTN2A2, BTN3A1, BTN3A2, BTRC, BUB1, BUB1B, BUB3, BUD13, BUD31, BYSL, BZW1, BZW2, C10orf120, C10orf71, C10orf88, C10orf95, C11orf21, C11orf24, C11ORF48, C11orf58, C11orf65,
C11orf68, C11orf71, C11orf86, C11orf91, C12orf43, C12orf57, C12orf60, C14orf119, C14orf180, C14orf39, C14orf93, C15orf40, C15orf61, C16orf46, C16orf86, C16orf95, C17orf100, C17orf58, C17orf75, C18ORF21, C18orf32, C18orf54, C19orf12, C19orf25, C19orf33,
C19orf44, C19orf47, C19orf48P, C19orf53, C19orf73, C19orf81, C1D, C1GALT1, C1GALT1C1, C1orf116, C1orf122, C1orf159, C1orf174, C1orf185, C1orf198, C1orf216, C1orf220, C1orf226, C1orf35, C1orf50, C1orf52, C1orf53, C1orf54, C1orf56, C1orf74,
C1QBP, C1QC, C1RL, C1RL-AS1, C20orf144, C20orf202, C20orf203, C20orf96, C21orf58, C21orf91, C22orf15, C22orf23, C22orf39, C22orf46P, C2CD2, C2CD2L, C2CD3, C2CD4A, C2CD5, C2orf15, C2orf42, C2orf68, C2orf69, C2orf76, C2orf81,
C3AR1, C3orf18, C3orf38, C3orf80, C4orf33, C4orf36, C4orf46, C5AR1, C5AR2, C5orf15, C5orf22, C5orf24, C5orf34, C5orf47, C5orf63, C6orf120, C6orf132, C6orf52, C6orf62, C6orf89, C7orf25, C8G, C8orf44, C8orf44-SGK3, C8orf74,
C8orf76, C8orf82, C9orf153, C9orf163, C9orf40, C9orf43, C9orf78, C9orf85, CA1, CA11, CA13, CA14, CA2, CA4, CA5B, CA5BP1, CA8, CAAP1, CAB39, CAB39L, CABIN1, CABLES2, CABP1, CACFD1, CACNA1S,
CACNA2D4, CACNB3, CACTIN, CACUL1, CACYBP, CAD, CAGE1, CAHM, CALB1, CALB2, CALCOCO1, CALCOCO2, CALM1, CALM2, CALM3, CALML4, CALML6, CALR, CALR3, CALU, CAMK1, CAMK2A, CAMK2G, CAMKK1, CAMKK2,
CAMKMT, CAMLG, CAMSAP1, CAMTA1, CAMTA2, CAND1, CAND2, CANT1, CANX, CAP1, CAPG, CAPN1, CAPN10, CAPN11, CAPN12, CAPN15, CAPN5, CAPN7, CAPN8, CAPNS1, CAPRIN1, CAPRIN2, CAPS2, CAPZA1, CAPZA2,
CAPZB, CARD11, CARD19, CARD6, CARD8, CARD9, CARHSP1, CARINH, CARM1, CARNMT1, CARNS1, CARS1, CARS2, CASC2, CASC3, CASD1, CASK, CASKIN1, CASKIN2, CASP10, CASP2, CASP3, CASP6, CASP7, CASP8,
CASP8AP2, CASP9, CASS4, CAST, CAT, CATIP, CATSPER2P1, CATSPER4, CATSPERB, CATSPERD, CATSPERG, CAV1, CAV2, CBFA2T2, CBFA2T3, CBFB, CBL, CBLB, CBLL1, CBLN1, CBLN3, CBR3, CBR4, CBS, CBX1,
CBX2, CBX3, CBX3P2, CBX4, CBX5, CBX6, CBX8, CBY3, CC2D1A, CC2D1B, CC2D2A, CC2D2B, CCAR1, CCAR2, CCDC102B, CCDC106, CCDC107, CCDC110, CCDC112, CCDC116, CCDC12, CCDC120, CCDC121, CCDC124, CCDC126,
CCDC127, CCDC134, CCDC137, CCDC138, CCDC14, CCDC142, CCDC144BP, CCDC146, CCDC148, CCDC150, CCDC157, CCDC159, CCDC162P, CCDC163, CCDC167, CCDC171, CCDC174, CCDC18, CCDC180, CCDC183, CCDC186, CCDC24, CCDC25, CCDC28A, CCDC32,
CCDC34, CCDC42, CCDC47, CCDC50, CCDC51, CCDC57, CCDC59, CCDC6, CCDC63, CCDC66, CCDC69, CCDC7, CCDC71, CCDC71L, CCDC74B, CCDC77, CCDC8, CCDC80, CCDC83, CCDC85A, CCDC85B, CCDC86, CCDC87, CCDC88A, CCDC88B,
CCDC88C, CCDC9, CCDC90B, CCDC92, CCDC93, CCDC97, CCL24, CCL25, CCL26, CCL27, CCL5, CCM2, CCNA2, CCNB1, CCNB1IP1, CCNB2, CCNC, CCND2, CCND3, CCNDBP1, CCNE1, CCNE2, CCNF, CCNG1, CCNG2,
CCNH, CCNI, CCNJ, CCNK, CCNL1, CCNL2, CCNP, CCNT1, CCNT2, CCP110, CCPG1, CCR10, CCRL2, CCS, CCSAP, CCSER2, CCT2, CCT3, CCT4, CCT5, CCT6A, CCT6A2P, CCT6A3P, CCT6B, CCT7,
CCT8, CCT8L2, CD14, CD160, CD164, CD200, CD200R1, CD22, CD27, CD274, CD2AP, CD2BP2, CD300LB, CD300LF, CD300LG, CD320, CD33, CD3D, CD3G, CD40, CD46, CD52, CD53, CD55, CD58,
CD59, CD63, CD68, CD69, CD79A, CD80, CD82, CD8A, CD99P1, CDADC1, CDAN1, CDC123, CDC14A, CDC14B, CDC20B, CDC23, CDC25A, CDC25B, CDC25C, CDC26, CDC27, CDC34, CDC37, CDC37L1, CDC40,
CDC42, CDC42BPA, CDC42BPG, CDC42EP1, CDC42EP2, CDC42EP3, CDC42EP4, CDC42SE1, CDC42SE2, CDC45, CDC6, CDC7, CDC73, CDCA2, CDCA3, CDCA4, CDCA5, CDCA7, CDCA7L, CDCA8, CDCP2, CDH1, CDH24, CDHR2, CDIN1,
CDIPT, CDK1, CDK11A, CDK11B, CDK12, CDK13, CDK15, CDK16, CDK17, CDK19, CDK2AP1, CDK2AP2, CDK3, CDK4, CDK5, CDK5R2, CDK5RAP1, CDK5RAP2, CDK5RAP3, CDK6, CDK7, CDK8, CDK9, CDKAL1, CDKL1,
CDKL3, CDKL4, CDKN1B, CDKN1C, CDKN2AIP, CDKN2C, CDKN2D, CDKN3, CDNF, CDPF1, CDR2, CDR2L, CDRT15P3, CDS2, CDT1, CDV3, CEACAM1, CEACAM18, CEACAM8, CEBPA, CEBPB, CEBPE, CEBPG, CEBPZ, CECR3,
CECR7, CEL, CELA2A, CELA2B, CELF1, CELF5, CELF6, CELSR2, CELSR3, CEMP1, CENATAC, CENPA, CENPB, CENPC, CENPE, CENPF, CENPH, CENPK, CENPL, CENPM, CENPN, CENPO, CENPP, CENPQ, CENPS,
CENPS-CORT, CENPT, CENPU, CENPV, CEP104, CEP112, CEP120, CEP131, CEP135, CEP162, CEP164, CEP170, CEP19, CEP192, CEP250, CEP290, CEP295, CEP350, CEP44, CEP55, CEP57, CEP57L1, CEP63, CEP68, CEP70,
CEP72, CEP76, CEP78, CEP83, CEP85, CEP85L, CEP89, CEP95, CEPT1, CERCAM, CERKL, CERS2, CERS5, CERS6, CERT1, CES4A, CETN2, CETN3, CETN4P, CFAP107, CFAP184, CFAP20, CFAP210, CFAP221, CFAP263,
CFAP276, CFAP298, CFAP299, CFAP36, CFAP410, CFAP418, CFAP43, CFAP45, CFAP57, CFAP58, CFAP61, CFAP68, CFAP69, CFAP73, CFAP74, CFAP77, CFAP97, CFD, CFDP1, CFI, CFL1, CFL1P1, CFL2, CFLAR, CGB1,
CGB2, CGGBP1, CGREF1, CGRRF1, CHAC2, CHAF1A, CHAF1B, CHAT, CHCHD1, CHCHD10, CHCHD2, CHCHD3, CHCHD4, CHCHD5, CHCHD6, CHCHD7, CHD1, CHD1L, CHD2, CHD3, CHD6, CHD7, CHD8, CHD9, CHEK1,
CHEK2, CHERP, CHGB, CHIC2, CHID1, CHKA, CHLSN, CHMP1A, CHMP1B, CHMP3, CHMP4A, CHMP4B, CHMP4C, CHMP6, CHP1, CHPF, CHPF2, CHPT1, CHRAC1, CHRM4, CHRNA5, CHST10, CHST11, CHST12, CHST14,
CHST2, CHST5, CHSY1, CHTF18, CHTOP, CHUK, CHURC1, CHURC1-FNTB, CIAO1, CIAPIN1, CIART, CIB1, CIB2, CIDEC, CIDECP1, CILP, CIMIP5, CIMIP6, CIPC, CIRBP, CIRBP-AS1, CIROZ, CIRSR, CISD1, CISD2,
CISD3, CISH, CIT, CITED1, CITED2, CITED4, CIZ1, CKAP2, CKAP2L, CKAP5, CKB, CKLF, CKLF-CMTM1, CKS1B, CKS2, CLASP1, CLASP2, CLASRP, CLBA1, CLCC1, CLCF1, CLCN1, CLCN2, CLCN3, CLCN5,
CLCN6, CLCN7, CLDN10, CLDN12, CLDN14, CLDN23, CLDND2, CLEC11A, CLEC16A, CLEC2L, CLGN, CLHC1, CLIC2, CLIC4, CLIC6, CLINT1, CLIP1, CLIP2, CLIP3, CLK1, CLK2, CLK4, CLN3, CLN5, CLN6,
CLN8, CLNS1A, CLOCK, CLP1, CLPB, CLPP, CLPSL2, CLPTM1, CLPTM1L, CLPX, CLSPN, CLTA, CLTB, CLTC, CLTCL1, CLU, CLUH, CLUL1, CLYBL, CMAS, CMBL, CMC1, CMC2, CMIP, CMKLR1,
CMPK1, CMPK2, CMSS1, CMTM3, CMTM4, CMTM6, CMTR1, CMTR2, CNBD2, CNBP, CNDP2, CNEP1R1, CNGA1, CNIH1, CNIH4, CNKSR1, CNKSR3, CNNM2, CNNM3, CNNM4, CNOT1, CNOT10, CNOT11, CNOT2, CNOT4,
CNOT6, CNOT6L, CNOT7, CNOT8, CNP, CNPPD1, CNPY1, CNPY2, CNPY3, CNPY4, CNST, CNTD1, CNTNAP1, CNTNAP2, CNTROB, COA1, COA3, COA4, COA5, COA6, COA7, COA8, COASY, COCH, COG1,
COG2, COG3, COG4, COG5, COG7, COG8, COIL, COL12A1, COL14A1, COL16A1, COL1A1, COL20A1, COL23A1, COL26A1, COL4A5, COL4A6, COL6A2, COL6A4P1, COL8A2, COL9A2, COLEC11, COLGALT1, COLGALT2, COMMD1, COMMD10,
COMMD2, COMMD3, COMMD3-BMI1, COMMD4, COMMD6, COMMD7, COMMD9, COMT, COMTD1, COPA, COPB1, COPB2, COPE, COPG1, COPG2, COPS2, COPS3, COPS4, COPS5, COPS6, COPS7A, COPS7B, COPS8, COPZ1, COQ10A,
COQ10B, COQ2, COQ3, COQ4, COQ5, COQ6, COQ7, COQ8A, COQ8B, COQ9, CORO1B, CORO1C, CORO2A, CORO7, CORO7-PAM16, COTL1, COX10, COX11, COX14, COX15, COX16, COX17, COX18, COX19, COX20,
COX4I1, COX5A, COX5B, COX6A1, COX6B1, COX7A2L, COX7C, COX8A, COXFA4L3, CPA1, CPA6, CPAP, CPD, CPEB1, CPEB2, CPEB3, CPEB4, CPED1, CPLANE1, CPLX2, CPN2, CPNE1, CPNE2, CPNE5, CPNE7,
CPNE8, CPOX, CPPED1, CPQ, CPS1, CPSF1, CPSF2, CPSF3, CPSF4, CPSF6, CPSF7, CPT2, CPZ, CR1L, CR2, CRACR2A, CRADD, CRBN, CRCP, CREB1, CREB3, CREB3L1, CREB3L2, CREB3L3, CREB3L4,
CREBBP, CREBL2, CREBRF, CREBZF, CREG1, CRELD1, CRELD2, CREM, CRIP1, CRK, CRKL, CRLF3, CRLS1, CRNDE, CROCC, CROT, CRTAP, CRTC1, CRTC2, CRY1, CRY2, CRYBB2P1, CRYM, CRYZ, CRYZL1,
CS, CSAD, CSAG1, CSDE1, CSE1L, CSF1, CSF2, CSF3, CSGALNACT2, CSNK1A1, CSNK1D, CSNK1G1, CSNK1G2, CSNK1G3, CSNK2A2, CSPP1, CSRNP1, CSRNP2, CST3, CST9L, CSTB, CSTF1, CSTF2T, CSTF3, CSTPP1,
CT45A6, CT62, CTBP2, CTBS, CTC1, CTCF, CTCFL, CTDNEP1, CTDP1, CTDSP1, CTDSP2, CTDSPL, CTDSPL2, CTH, CTHRC1, CTIF, CTNNA1, CTNNB1, CTNNBIP1, CTNNBL1, CTNND1, CTNS, CTPS1, CTPS2, CTR9,
CTSA, CTSB, CTSC, CTSD, CTSH, CTSL, CTSS, CTSV, CTTN, CTTNBP2NL, CTU1, CTU2, CTXN1, CUEDC2, CUL1, CUL2, CUL3, CUL4A, CUL5, CUL7, CUL9, CUTA, CUTC, CUX1, CWC15,
CWC25, CWC27, CWF19L1, CX3CL1, CXCL1, CXCL12, CXCL2, CXCL3, CXCR4, CXCR5, CXorf58, CXorf66, CXXC1, CXXC1P1, CXXC5, CYB561, CYB561A3, CYB561D1, CYB561D2, CYB5B, CYB5D2, CYBC1, CYREN, CZIB, DCPH1,
DEPP1, DIPK2A, DMAC2, DMAC2L, DNAAF19, DNAAF8, DNAAF9, DNAI7, DOCK8-AS1, DRC12, EOLA1, EOLA2, EPCIP-AS1, ERG28, FAAP100, FAAP20, FAAP24, FAM174C, FAM194C, FAM241A, FERRY3, FIMP1, FIRRM, FMC1, FNDC11,
FSAF1, GATD3, GCNA, GET3, GOLM2, GON7, GPAT3, GPAT4, GRK2, HAPSTR1, HDHD5-AS1, HDIP1, HIKESHI, HPF1, HROB, IFT38, IFTAP, IL40, ILRUN, INTS13, INTS15, JHY, KICS2, KNL1, KYAT1,
KYAT3, LIAT1, LINC01621, LINC02210, LINC02870, LINC02872, LINC02875, LINC02897, LINC02913, LINC03122, LTAP1, LY6S-AS1, MACIR, MAIP1, MAPDA, MCUB, METTL26, MICOS13, MIR1915HG, MISO1, MIX23, MOSMO, MRNIP, MTNAP1, MTRES1,
MTRFR, MYG1, NAXD, NCBP3, NKAPD1, NOCT, NOPCHAP1, ODAD1, ODAD3, ODR4, PAXX, PCOTH, PEAK3, PEX39, PGCKA1, PHAF1, PIERCE1, POLR1G, PRMT2IP, PRXL2C, QNG1, RAB5IF, RBIS, REDIC1, REX1BD,
RHEX, RIMOC1, RIOX1, RLIG1, RMC1, RMP64, RNF32-DT, RPP38-DT, RTL10, RTRAF, RUSF1, SAMTOR, SAXO5, SELENOH, SEPTIN4, SGF29, SHLD1, SLF1, SLIRP-OT1, SMIM29, SNHG32, SOFU1, SPACA9, SPINDOC, SPMAP1,
SPMIP3, SPMIP4, SPOUT1, SPRING1, STEEP1, STMP1, STUM, SVBP, TEDC1, TEDC2, TEKTIP1, TIMM29, TLE5, TMEM250, TMEM266, TMEM267, TOP6BL, TRAPPC14, TRIR, TRMO, TSLIG2, TSPOAP1, TWNK, UQCC6, VMA22,
VPS35L, VPS50, VSIR, WASHC3, WDCP, XTBD1, YJU2, YWHAH-AS1, ZFTA, ZNF22-AS1, ZNG1C, ZNG1E
